# hypotrichosis 12

Organism: Danio rerio
Source: Alliance of Genome Resources disease annotations
Evidence codes: IEA electronic annotation

A hypotrichosis that has material basis in a autosomal dominant mutation of the RPL21 gene on chromosome 13q12.2.

Associated genes (1):
- rpl21 (ribosomal protein L21): implicated via orthology, IEA based on RPL21 (Hsa)

Identifier: DOID:0110709
Synonyms: hypotrichosis type 12; HYPT12
Parent terms: is a autosomal dominant disease; is a hypotrichosis
